Organism: Mus musculus
Source: miEAA, miRWalk GO mature

microRNAs (15):
- mmu-miR-124-3p
- mmu-miR-135b-5p
- mmu-miR-136-5p
- mmu-miR-15a-5p
- mmu-miR-19b-3p
- mmu-miR-200a-3p
- mmu-miR-223-3p
- mmu-miR-297a-5p
- mmu-miR-301b-3p
- mmu-miR-324-3p
- mmu-miR-34b-5p
- mmu-miR-425-5p
- mmu-miR-451a
- mmu-miR-758-3p
- mmu-miR-9-5p

microRNA set: GO0035255 ionotropic glutamate receptor binding
